Multiple Sclerosis, Primary Progressive
Homo sapiens, Enrichr library DisGeNET

Set type: genes associated with a disease
Resource: https://www.disgenet.org

Genes (13):
- ASIC1 (acid sensing ion channel subunit 1)
- KIF1B (kinesin family member 1B)
- TNF (tumor necrosis factor)
- LAMC2 (laminin subunit gamma 2)
- HLA-DRB1 (major histocompatibility complex, class II, DR beta 1)
- MTR (5-methyltetrahydrofolate-homocysteine methyltransferase)
- CSF1R (colony stimulating factor 1 receptor)
- IL7R (interleukin 7 receptor)
- PLP1 (proteolipid protein 1)
- IFNB1 (interferon beta 1)
- OMG (oligodendrocyte myelin glycoprotein)
- RBM45 (RNA binding motif protein 45)
- CASP8 (caspase 8)
